Organism: Homo sapiens
Source: miEAA, GO Annotations indirect mature

microRNAs (39):
hsa-miR-4797-5p, hsa-miR-5007-5p, hsa-miR-4485-5p, hsa-miR-31-5p, hsa-miR-582-3p, hsa-miR-6832-5p, hsa-miR-1307-3p, hsa-miR-3170, hsa-miR-6890-5p, hsa-miR-6780a-3p, hsa-miR-124-3p, hsa-miR-215-5p, hsa-miR-6855-5p, hsa-miR-1915-3p, hsa-miR-6741-3p, hsa-miR-192-5p, hsa-miR-122-3p, hsa-miR-193b-5p, hsa-miR-582-5p, hsa-miR-6778-3p, hsa-miR-6764-5p, hsa-miR-129-5p, hsa-miR-4726-3p, hsa-miR-26b-5p, hsa-miR-4524a-3p,
hsa-miR-411-5p, hsa-miR-2276-3p, hsa-miR-134-5p, hsa-miR-4279, hsa-miR-6840-3p, hsa-miR-1281, hsa-miR-1304-3p, hsa-miR-153-5p, hsa-miR-4284, hsa-miR-4638-5p, hsa-miR-6864-3p, hsa-miR-3672, hsa-miR-6890-3p, hsa-miR-8055

microRNA set: multivesicular body organization (GO:0036257)
